NCOA1 (nuclear receptor coactivator 1) (part 3 of 6)
Homo sapiens, GTRD 20.06

Method: at least one ChIP-seq meta-cluster of the factor in the promoter, -1000 to +100 bp from the transcription start site

Bound genes, continued:
SPRY2, SFTPD, EDC3, OXSR1, ENSG00000163602, ENSG00000261485, AL451042.1, RNASEH2C, AGPAT1, AC007029.1, ATXN7L2, UBXN8, CLDN4, CDC42, CFAP54, H2AC6, ENSG00000259319, TMEM134, ENSG00000231547, FFAR2, PCSK1, VMA12, SUN2, MOBP, RPSAP31,
KLF12, TSC22D2, ENSG00000213228, RNF207, AC073263.2, GABPA, ENSG00000279140, LOC107986951, NPW, ENSG00000232202, FERMT3, ENSG00000250508, ENSG00000232480, RERE, TRNAU1AP, PPP1R10, RPL17P31, SMARCD3, XRCC2, ENSG00000230046, ASNSD1, LRIG1, SLC25A35, AL592295.4, PSMC1P11,
ADNP, TMEM263-DT, RNU6-770P, NUDC, KLHL17, AC008632.1, CFLAR, PPP4R2, PIP5KL1, PPTC7, DNAAF3, ENSG00000233871, RNF24, MIR193BHG, EXOC6, CERS3, MAP1B, OIP5-AS1, ZNF263, FBXL20, UBE2D3, TMEM150B, CPT1C, ENSG00000257303, FDXACB1,
PDYN-AS1, HDAC1, ENSG00000261574, OSBPL10, CYP3A4, AASDH, TEDC1, SCARB1, CA13, ENSG00000281808, GLOD4, RIPK4, LOC730098, CMC2, RNY4P17, ZNF628, AC004594.1, SIN3A, NES, ENSG00000224157, CCDC92, EDDM13, 7SK, NEK11, XPO6,
ZNF236, TADA3, LINC01852, FUBP3, CACNA2D4, TTK, DYNLT2B, SEMA3D, MTUS1, CFAP263, LRP4, GGPS1, PDCL3, LINC02906, RTN3, ENSG00000260658, LCORL, ZNF574, PPP4R4, MMEL1, SLC47A1, FYTTD1, ENSG00000268889, FDXR, SNORD28,
NALT1, CD274, RPS7, PRUNE2, TADA2A, MRPS15P1, EPHB3, TRMT61B, PRMT2, ENSG00000223478, ENSG00000215110, CDH1, MIR1265, HNRNPH2, LINC01348, COL4A4, PCDH7, AC008753.2, ENSG00000256950, SCRN2, MTMR7, STARD3, AC006288.1, AC026461.3, COMTD1,
ENSG00000188002, RNU6-731P, CFL2, DTD2, STPG2-AS1, RELA, PMEL, CCT8, YWHAQ, ENSG00000280186, BMP4, ENSG00000179460, DIRC3, ENSG00000228917, MIR576, GOLGA6A, PHLDB3, KIAA1191, LINC02763, LOC124902280, AC000123.1, ENSG00000276991, MAGI3, MRM2, CREB3L2,
MAPK12, NT5DC2, ENSG00000254320, PTBP3, ENSG00000255400, GIPC2, ENSG00000250213, SPAG1, CCS, SNORD113-6, SAMD8, RND3, ENSG00000273167, GNS, WFDC11, LL22NC03-13G6.2, F12, UBE2T, SLC26A11, FOS, CHD1, SAXO4, LOC101927575, AC084018.2, ENSG00000277072,
ENSG00000253653, CDCA4, CC2D1A, PALLD, BSN-DT, MAPK6-DT, ENSG00000269580, JAK2, TREML2, PTPRF, APBB3, ALOX5, PAQR6, ENSG00000271361, ENSG00000230910, CD2AP, RPL37P21, ENSG00000255045, SF3A1, ENO1, ZNF587B, KNSTRN, RPPH1, SLC37A4, YBX2,
ENSG00000227295, GREB1L, PLPBP, ENSG00000279573, BTF3L4, COL19A1, IGF2BP2, UBE2E1, UNC5A, TSPAN5, ABCB6, AC018653.3, WDR81, ENSG00000254733, AC103702.1, SETD1A, PRR29, ENSG00000277732, HEBP1, TPBG, VTI1B, COP1, AL158152.2, STT3A, ENSG00000233639,
PRSS23, KLHL5, RIOK1, LNCMB1, SLC34A3, ENSG00000203395, AC016405.2, PYCR2, EXTL3, NSMCE4A, KPTN, AC009803.2, AL139288.1, LARS2, EML5, CHRNB3, RIPK1, EML2, PWAR1, LOC124907890, DSCC1, LOC124901582, KIF23-AS1, ENSG00000255493, NDUFA7,
STK36, SELENOF, HIP1, BRF1, AC005394.1, SLC7A1, SH2D4A, GAPDHP52, TRAIP, AC008992.1, CPTP, PCOLCE2, ENSG00000187534, FDPS, RND2, DNAJC16, SMIM13, ENSG00000200084, ENSG00000249421, UMAD1, S100A8, H2BC17, MESP2, LIMD1, PLAAT3,
AC092675.1, UTS2B, RPS27, OSBPL9, PITPNM1, PARM1, ENSG00000252574, NDUFB4P1, IPO13, MATR3, MORF4L1P4, PMAIP1, CNOT10, RABGGTA, ARL5B, CASP9, BICRA-AS2, TBX6, GTF2A2, ENSG00000275201, LINC00485, MAPRE1, ENSG00000236617, LIMS1, ENSG00000197912,
NME3, AC116021.1, P4HA1, TSPAN18, PLA2G15, RMND5B, ENSG00000243058, EIF3K, DOCK8-AS1, LINC02889, ENSG00000233730, MYO9B, ENSG00000272721, CACFD1, ENSG00000253772, ENSG00000258469, ZNF702P, AL031666.3, C9orf43, SCPEP1, CUTALP, NRBP2, HYAL3, KDM6A, NDUFA6,
CHD8, SCNN1A, TMEM114, DELEC1, EDC4, ADCY7, ASPH, THAP2, GNPTG, LIPT1, UBE3D, CFAP299, FASN, ABCC3, WWTR1-AS1, PDE4B, PCP4, TNNT1, LINC02105, ADIRF, ENSG00000223768, SLC6A3, GDE1, NECAP2, SP4,
FGF13-AS1, ZNF606, ASTL, ZNF692, PPP3R1, SLC4A8, ZNRF3-AS1, TTC39A-AS1, TMSB15A, TMEM109-DT, MERTK, ENSG00000259251, C5orf52, ENSG00000236255, MRPL57, FCHSD2, TRPV3, PLEKHG2, MARK3, NKAIN4, AC027277.2, CNTNAP1, KBTBD11, AC002064.2, CLASP2,
DENND6A-DT, ENSG00000262481, TMEM161A, MATN1, ENSG00000280098, KCNMA1, PTPRG-AS1, AC092720.1, ENSG00000237978, AP001476.1, HECTD1, IARS2, CDKN2D, LINC01276, SV2B, MEF2D, PAQR3, CLYBL-AS1, LOC124904890, GTF2F2, CHD7, ZMIZ2, CPT2, KRAS, TLCD4,
TDP1, TMUB2, ENSG00000226803, CENPF, SEPTIN7P2, PTHLH, AC114781.2, ENSG00000283519, H2AC7, RBAK-RBAKDN, PATE3, TRIM8, TSPOAP1, ENSG00000279031, RSPO4, TRPM6, ENSG00000270996, FOXO4, RNU7-54P, PRRT1, PLA2G12A, SPTBN1, NEGR1, DPP8, WDR18,
RNU6-709P, ENSG00000242178, DNAJC27, ENSG00000280363, CASTOR1, RUBCNL, AC100793.2, CDC37L1-DT, ZDHHC3, ARHGEF17, ZNF90, ATP1A4, DUSP10, ENSG00000259322, GALNS, BCCIP, KLK6, PRPF8, AC108142.1, ENSG00000229048, SLC35B4, ARHGEF37, MIR4252, ENSG00000256196, MT-TD,
TMCO1, SGIP1, AC007601.2, ENSG00000279147, ZNF821, CCDC149, CROCCP2, AC008760.2, JDP2, TRPS1, CAB39, LAS1L, UFD1-AS1, CHCHD3, SLC45A4, RABEP2, CAPN5, HTT-AS, MTTP, IL19, MTUS1-DT, NTRK2, ENSG00000267059, GPN2, AC121761.2,
AP000769.2, BRD4, PCNX4, BAZ2A, MPV17, XRCC3, SLC2A4, ENSG00000223595, ENSG00000256134, NDUFV3, HECTD4, RNF8, TMEM121, MAP4K3-DT, HOMEZ, KMT2A, ZYX, ENSG00000246982, SLC12A2, SFXN1, TEN1-CDK3, HMGB3P22, ENSG00000242759, PHF3, AZI2,
B4GALT3, EDRF1-DT, HSF1, AC006238.1, RASAL2-AS1, ENSG00000259080, DAAM2, JTB-DT, MIR4525, CCDC7, FKBP8, LINC01287, PEPD, ZNF44, SNORD114-7, LINC01547, CNOT8, MEGF9, GTF2IRD2P1, CDC42EP1, CD163L1, HIVEP3, AC008434.1, TJP2, SFRP5,
STAT2, ATP5MJ, SRP72P2, LDAH, RPL21P120, SRA1, GPSM2, GDF15, ARHGAP15, LINC01944, RPL17P32, ZBBX, ZNF529-AS1, VWA7, AL359715.2, MNX1, APOL3, MRTFA-AS1, AC007114.2, MRPL19, OSER1-DT, RIPOR1, QTGAL, FKBP3, ENSG00000264538,
BRAT1, MEGF8, FAM149A, SAMD14, ENSG00000218725, TM4SF4, SLC25A6P6, DENND4B, LINC02897, MIB1, RPS20P25, TP53BP1, GTSF1, STEAP2, LOC105374041, POP7, ELK1, ZFP62, COPS3, HSPA4, FH, ZNF775-AS1, ENSG00000251123, LINC01126, ZBED5-AS1,
UPP2, SYNE3-AS1, FBXL3, LZTR1, ENSG00000203321, CPM, SHH, LOC124904411, AC087855.1, MAPKAPK2, ALG12, LARP4B-DT, SUV39H1, TTBK1, CCDC59, THUMPD3, FAM117A, AL357833.1, SNX18, PPP3CA, NSUN7, RNF5, RHOT2, AL034548.1, CLTCL1,
PIP4P1, TECTA, UROD, C22orf39, PBX2, ZNRF3, CHURC1-FNTB, PEX26, RN7SL608P, ZEB2-AS1, AC073046.1, CALCOCO1, AC010335.1, AL118522.1, CEP128, SSBP1, RNU5F-7P, NOL9, LINC02343, NNMT, RNU1-38P, STIL, ENSG00000283483, EVA1C, ENPP4,
AC005884.2, SMIM31, TNP1, TMC4, RAB11B, CKAP2L, ATP6V1B1, SOX13, PCBP2, SET, GCFC2, ZNF670, AL132796.1, INSL6, WDR33, WDR55, INAFM1, AC134312.3, DZANK1, AC079385.2, BARHL1, SNX33, TFDP2, ENSG00000226220, HSPA6,
KANSL3, ENSG00000233058, ANGPTL4, PARN, DCTN1, MIR585, XXYLT1, MSANTD2, POLR2M, CHCT1, LOC124904795, SOCS3-DT, CERS2, ENSG00000273189, TIFA, ENSG00000244259, HSPA9, CIC, STXBP3, OTUD7B, CLDN2, ENSG00000186301, RGL1, ENSG00000273151, FUS,
STPG1, AC005828.3, LINC02253, ENSG00000197882, AC067930.1, ARHGDIA, INTS2, STMN3, P2RY6, MLLT11, LNX1, CCL17, ENSG00000258876, ENSG00000274322, PLA2G4F, LINC02286, COMMD4, CDC42BPG, BDNF-AS, SAP30L, ZNF3, VGLL4, ARID4B, SLC35F4, ENSG00000225407,
MMP16, AC147067.2, SIRT7, MIR135B, HNRNPC, RN7SL681P, B9D2, LAPTM4B, ENSG00000241143, ENSG00000267002, AP5M1, ZNF607, TUBGCP5, LOC100421868, CES2, CDC37, NR3C1, NFIA-AS2, MIR4645, GATC, POMGNT2, TMEM217, AL583859.1, PPT2, ABHD17B,
LHFPL5, ENSG00000281501, HMMR, ANTXR2, AL359792.1, XRRA1, BTNL3, ENSG00000240429, SUGT1P4-STRA6LP, SUCO, NADK2, RNF216P1, ASPA, ENSG00000279590, LOC122455340, OTOP2, CSNK2B, NRDE2, PRKAR1A, ENSG00000253535, ZNF837, AMER3, AL513320.1, ASAH1, KIAA0319L,
ZKSCAN4, AL352984.1, LMBRD1, CSNK1A1, AC018558.2, OR4F15, HMG20B, TYW1, AC037487.1, CORO7-PAM16, KRT71, AP5Z1, LINC02015, SSX2IP, AL450306.1, GPR176, ENSG00000248807, POMP, SNX30, KRTAP5-14P, ZBTB32, WDR87, RPIA, CDC7, PABPC1,
NXPH1, ENSG00000249406, ZNF331, CYP2C58P, IST1, FOXRED1, HP1BP3, CYTH1, PVR, MRTFB, FBXO7, GCDH, NPHS1, PPP1R1B, FNIP1, PPP1R14C, ENSG00000250966, CD46, ZNF444, ABCF1, IL23A, PLD1, AC234772.2, KIAA0753, IGHMBP2,
CLPTM1, EMD, APOBEC3D, MAFB, CCN1, LINC00316, FZD4, WNT1, ENSG00000260923, SRPRA, EPOR, ENSG00000238250, DHX15, BTF3, RAB43, NEBL, NOL11, ERO1B, HDLBP, ARFGAP2, RGCC, DPF2, LOH12CR2, AC008957.3, TERF1,
PC, RFESD, FBLL1, PGAP6, ZNF598, ENSG00000229291, EFEMP2, NFIA, ENSG00000279901, ANAPC15, ENSG00000237352, ENSG00000279306, AC105227.1, MCCC1, MRPL27, HMCN1, TRPM7, ASIC4, CELSR3, BRAF, NRAP, TTI2, ENSG00000244879, ACTR3, LINC01978,
ENSG00000229989, SPINDOC, MAPK10-AS1, LOC100419928, C2orf42, ING2-DT, RNF6, SOX1-OT, MRFAP1, RAC3, CLASRP, ENSG00000253477, CCDC126, XPNPEP1, CLOCK, PAPSS1, DOCK1, RPL13P8, PPP1R18, CKLF-CMTM1, DDHD1-DT, PLCG1, SERTAD3-AS1, XPR1, RN7SKP5,
AC109464.2, AFMID, POLR2G, TAS2R12P, ADGRB3, ENSG00000236731, ZNF512, OBSCN, MYO18A, LINC02624, MTIF2, FAM162A, ASH1L, ZNF143-AS1, ENSG00000250071, VEZF1, KIAA0513, ENSG00000230021, ZNF217, PTPRN2, ABCD2, SNORA9B, FOXP2, TMEM150A, LINC01445,
ENSG00000256742, IRAK1BP1, TRIB1, ENHO, ANAPC5, LIMK1, MTSS2, YIF1A, ULK3, RPS16, MAN2B1, CATSPERT, PRR7, TOB2, CRYBG1, PRR16, ENSG00000258581, POGLUT2, GTPBP2, PLXNA4, RO60, URGCP-MRPS24, COL8A2, PARPBP, THOC6,
RUSC1-AS1, ENSG00000237200, PIGA, ENSG00000256827, BPNT1, CCM2L, ENSG00000279066, SNORD16, CHD2, TAF1, RBM14, AP1S1, ENSG00000164393, HSF2, ENSG00000261071, RPE, NAA30, RNU6-992P, CDK5RAP3, CFAP61, ENSG00000215067, SIDT2, RBM25, MSMO1, AC009570.1,
CRACR2B, EIF6, ELOVL4, ENSG00000277803, GPATCH4, LSR, ENSG00000233118, OVOL1-AS1, ITGB3BP, SLC47A2, PRKG1-AS1, ITIH1, BCORL1, MTREX, RAB3A, PPL, RANBP17, CPLX3, MIR5087, OR6C74, BTG2-DT, ENSG00000224896, SNHG21, SLC15A4, RNU6-952P,
SCAF11, ZNF460-AS1, PHYHIP, TPGS2, RNU6-287P, AC087752.3, BCAP31, CD101-AS1, RNU6-584P, KCNK18, ENSG00000260007, MIR4512, SLC25A16, TTYH3, AP4M1, CEP78, ANKRD36, TARBP1, GATAD2B, PPID, ENSG00000223419, ENTPD8, RPP40, AHRR, STRBP,
AC003101.2, PIGC, GPAT4, RNF44, PRIMA1, RPAP1, PCDHGC3, TNIK, SNHG28, USP12, OIP5, CRACR2A, AC026471.1, C1QTNF1-AS1, TTC41P, CLDND1, MTND4LP19, ENSG00000176343, LPCAT3, ADD2, IFT172, PRKACB, WDR54, VPS33A, TAF11,
SVIL, MARK2, CR2, TAB1, N4BP3, AMN1-AS1, SLC25A39, VTI1A, MGAT5, SLC25A43, MRPL24, GPR199P, CD99L2, NDUFS2, CLCN6, VCP, ENSG00000196295, SRR, ATP4B, CTB-30L5.1, RNF13, MIR203A, ENSG00000224063, EXOSC9, PAN2,
WDR35, BLOC1S6, CPLANE2, RPP21, SPIRE2, LPAR5, MIR4672, PPP1R3B, QSER1, PIGG, ERI2, LRRK1, RNU6-535P, AC004053.1, AXIN1, RAB4A-AS1, ENSG00000177173, TAS2R10, ENSG00000260281, KLHDC10, ENSG00000272916, PYROXD1, LOC105374524, EDN2, JUNB,
DIAPH1, PIH1D2, ASXL2, AC010163.2, H2BC12, MTSS1, TMEM91, RANBP9, AL671710.1, MIR3193, SULT1A1, LRRIQ1, PGS1, NR2C2, DOP1B, AP001267.2, ITPRIPL2, LINC01905, ENC1, ADCK1, AC007686.3, CSGALNACT1, NOC3L, RN7SL525P, ZNF653,
MAPK3, RPL7P24, S100B, RAB31, TFE3, AVEN, CD44, AKAP1, ENSG00000218772, ADD3, PARP15, NEK2-DT, POGLUT1, TRIM59, MIR1256, FAM234A, ENSG00000237854, ENSG00000216813, PKP2, ZNF670-ZNF695, SLC17A4, COL4A2, AL157904.1, SNORA68B, EID2B,
ATPAF2, FAM151B-DT, LOC105371006, GRB7, SLC25A42, IGFL1P2, SETD6, ENSG00000180071, ENSG00000260537, AANAT, NUDT19, SCGN, C16orf82, DBI, LINC01471, MEMO1, SPATA20, COL13A1, SWSAP1, ENSG00000280265, TTC14, IGSF8, AMZ2, LOC124909376, MIR194-1,
RFX5, C1orf210, AL731577.1, CTDP1-DT, SERINC3, ENSG00000237298, ENSG00000236333, RAB17, CDIPT, ZNF740, TAFAZZIN, RFC3, ENSG00000261804, SRP9, ENSG00000259687, AC087379.2, BMPR1B, MTFR2, TDO2, SCARNA7, IMP3, RNF19A, ENSG00000253821, WNT11, C12orf74,
AC078883.2, IBA57, IKBKG, AC024451.4, CLUL1, BMS1P1, WDR6, AKT2, FARSB, TMEM14B, AL021878.2, LHX6, TMEM135, ENSG00000267280, NDUFA3, SOCS5P1, EYA4, SNORC, AC004832.4, ZBTB37, ISL2, POLR3GL, ENSG00000235559, SLA2, ENSG00000273049,
ARHGAP5, NR5A1, SMIM12, LANCL2, KRTAP5-6, ENSG00000251445, ENSG00000279833, SLCO5A1-AS1, AC020656.1, AC079447.1, AC005785.1, ENSG00000257137, EFCAB8, MGC16275, MRPL58, COX10, CCNJ, ENSG00000255427, MKLN1, CPE, LSG1, RPL14, RPL6P18, RN7SL259P, ACTN1,
BCL2L2-PABPN1, PCDH1, ERRFI1, FBXO15, SPMIP2, ANKRD46, RNF123, GPATCH8, RTCB, TRMT1L, ZNF521, PTRH2, CXXC5, METTL18, CLNS1A, NDUFAF4, ADGRA2, CCPG1, CCDC12, FBXO6, RPL6, ENSG00000232098, SRGAP2, VPS9D1-AS1, TMEM63C,
CREG1, BMPER, DONSON, FBL, ISM1, ENSG00000280403, C1QBP, ENSG00000279583, AC023302.1, TRIM35, AMZ2P1, TMPO-AS1, CREM, IL20, PIEZO2, UTP14A, GRK2, SMC5, STAG2, MIR933, LOC124900562, GRIP1, STYXL1, VEGFA, KDM7A,
NECAB3, SNORD50B, RPS3AP23, TMEM102, SERTAD3, PIGS, SIK3, TFB2M, SNHG26, PARK7, WDR25, SCARNA21B, RHPN1, RPL9, GTF2IRD2B, SGSM1, HES2, LRP12, MIA3, RBM14-RBM4, CFAP65-AS1, PLEKHH1, AC003965.2, DUSP16, RPL23AP82,
JAM2, NQO1-DT, RPL17, IPPK, RNU2-2, ENSG00000224887, BZW1-AS1, METTL22, ITPR2, CHEK2, SLC25A19, ENSG00000249572, MIR5581, NEK8, MIR9-3HG, INTS15, SLCO1B1, DHRS7B, CENPQ, TRMT112P2, IL18R1, JMY, MYCBP2, AHNAK, ENSG00000283376,
ENSG00000283445, MRPL36, NLN, ZSCAN25, POLDIP3, MIR3657, ENSG00000237617, MKLN1-AS, WDR20, ANKDD1A, ENSG00000232238, FAR2, FRMD4B, WNT5B, DCXR, LINC00237, PRKCA, CDS2, NDUFA11, NUP93-DT, MRPS30, FRYL, IGSF3, AFG1L, DHRS3,
AP001172.1, RPL7AP26, KANSL1L, MBD4, TSEN2, RAB32, TMEM121B, PGBD5, ZCCHC4, ENSG00000278217, LEKR1, RAD17, B3GNT5, LOC124900380, CCSER1, ZBTB38, ZSCAN21, DCAF8-DT, PRPF38B, TSTD2, CRTC3-AS1, TMEM115, AKNAD1, AC010105.1, SULT6B1,
COMP, ZGPAT, CDR2L, TGOLN2, PFDN5, EFTUD2, DNAJA2-DT, SGF29, UBQLN1-AS1, ENSG00000275673, NUDT9, FOSL1, CST9, ENSG00000268364, LEF1, ACRBP, AAMP, ENSG00000270604, CYP4F11, ENSG00000184220, MYH9, PIP5K1B, ENSG00000214546, EXT2, CACNG2,
ALPL, CASKIN2, ENSG00000283249, NAGPA, PTPRS, SRCIN1, PLSCR2, AP001033.2, DNAJC22, MYCBP, AL356859.1, PPRC1, SMIM14, MYH10, ALKBH1, MRPL32, MHENCR, LINC02733, MS4A3, SEC61G, RPL18, CFAP251, EMC9, ELOVL6, NMRAL1,
LTBP4, BRIX1, ENSG00000254182, GSTCD, PTK2, RPS5P5, HSPH1, RANBP10, AL590867.1, SMG9, AC069148.1, FBF1, THAP3, SPTBN4, MRPS35, AL162591.2, NDUFB10, SEMA4G, APTR, RHBDD2, UBXN2B, HACE1, LINC02891, RAB24, L3HYPDH,
ACBD4, AF129075.2, PRKAR1B, SPRTN, ENSG00000259641, TCERG1, OAZ1, POLD3, LATS2, TBPL1, COL15A1, ZNF367, LOC101929609, MASCRNA, KLHDC1, TNFRSF12A, PTH1R, LZTS3, IMPDH1, PARP2, PLD2, GRPEL2, PDP1, ZC3HC1, PLCB2,
ENSG00000272645, SPTA1, PIAS2, MIR6881, HEXIM2, HACL2, ID2-AS1, CHMP1A, SCIN, LYPLA1, TBL3, CMTR2, ACIN1, ATP8B3, MAFTRR, SEC62, ENSG00000240766, NUDT5, MATCAP2, MTCO1P46, CPSF4, AC245052.1, PPP1CA, ELK3, AC009495.3,
UROS, ENSG00000280607, HEY2, IFI35, TM9SF1, MRPL34, MAP2K5-DT, CHRD, HMGN1, LOC107984761, MYCL, ZDHHC23, TNRC6C, RBL2, S100PBP, MED8, ENSG00000166848, LTB4R2, HEXIM1, EIF2S1, LINC02166, ICA1L, PTPN1, METTL23, TRIM26,
TAF5, EXOSC7, GSTA3, SLC38A2-AS1, GPBP1L1, ENSG00000279227, ABCG1, FTH1, PLEKHB2, SLC39A6, PMPCA, ENSG00000277973, ENSG00000213400, SGMS2, ACTN3, KCTD5, PER1, TRA2B, NPM1, MORN5, ENSG00000256646, INTS6-AS1, GADD45A, SERINC2, USHBP1,
ENSG00000238165, ZHX1, AL161937.1, ENSG00000171570, ENSG00000232605, SLCO5A1, UQCC3, RPL5P7, ENSG00000242094, LINC03133, ADAR, CUEDC1, SNN, ENSG00000272192, MSMP, NELFB, PHYKPL, C10orf88B, TOMM40, CYP51A1, ENSG00000257489, AC005606.2, LOC124900178, EIF3E, BTG4,
LOC124903256, ENSG00000279401, AP005329.3, LINC02848, ENSG00000272146, DAPK2, SLC12A8, PAIP2B, LOC105372441, IFIT5, DLC1, SACK1G, CUX2, TTC24, SLC30A1, GRHL3, PTRH1, ENSG00000225521, CCR10, TIPRL, CNOT2, P3H4, PHC3, AC078852.1, URI1,
ZNF391, SNAPIN, ENSG00000269032, HPGDS, ZNF16, MRPS26, SMIM29-AS1, RRAGC, MIR3189, AC079322.1, AL355870.1, OSBP, ZDHHC20, MKRN3, NABP1, DCAF15, DYRK1A, ZNF302, ODR4, FAXC, KPNA2, LEO1, AC078909.1, AC027601.3, PRELID1,
NHLRC2, PIAS1, TOX4, CCL28, AC069079.1, SYDE2, SNTB2, THAP5, ENSG00000266036, USP19, ADARB1, DYNC1LI2-DT, VAMP8, BBS5, ISM2, MIR3142HG, MPP2, PIGN, RNU6-991P, LCNL1, BCL2L13, XPO5, CUL4A, C12orf42-AS1, LCDR,
ANXA5, LRRC8C-DT, ENSG00000256709, EPHA5, ENSG00000273537, ENSG00000273217, THAP4, LOC100422399, ACAT2, ZNF296, MRNIP-DT, AL157387.1, EMC3, MINDY2, LRRC31, PKD1-AS1, KIAA1671, RPL17P41, MDK, MUC6, ENSG00000270513, SNORD19, EIF4G2, ZSCAN22, POM121C,
TLCD5, CDCA4P1, BAG1, LINC01270, TMBIM4, ZDHHC9, NOTUM, SVBP, INSM2, PRPF3, PPP6R3, UBE3C, ENSG00000251250, INTU, CHD1L, KRT18, ITGB2, ENSG00000229715, ZNF624, LOC105371083, TNFRSF10A, KIF1A, P2RY2, GORAB-AS1, KPNA5,
NFIB, SEC1P, NABP2, SNHG20, IKBKB, SP6, ENSG00000225678, ENSG00000271370, CCDC88A, ENSG00000274732, ENSG00000255265, ANKAR, IFI44L, ENSG00000258381, SAT1-DT, TCP1, AKAP4, LINC00574, ENSG00000283229, ENSG00000273433, NRM, KDM1B, MIR548A1, AL360169.1, NUDT1,
ENSG00000251508, CCDC112, TSEN54, ERBB2, GPCPD1, LOC124900316, ST3GAL5, NPTX2, IBTK, MICAL3, ZNF799, PIWIL4, ACSM3, EGFL8, AC008280.3, GASK1A, UBE2F, ANKRD37, POT1, YTHDF2, TMEM79, ENSG00000258253, SMBD1P, ZFP36L1, TRIAP1,
CPSF1, KLKP1, NCBP1, FRAT1, MEF2A, MIR4754, ENSG00000280717, WDCP, AP004609.1, AP2M1, CSTPP1, PSKH1, ZNF703, SPC25, CTPS1, AL389885.1, MRPS2, TBKBP1, FBXO17, AP1M1, IER2, BISPR, AC079790.1, SCNN1G, ENSG00000255300,
SLC68A1, PRRG2, ATP6V1FP2, ALKBH7, KLHDC9, AKT1, FNDC3B, GRWD1, MAP2K1, PLA2G6, MCL1, ENSG00000240704, RPS21-DT, ENSG00000279429, ACP2, MPHOSPH6, ZNF256, RPL37, DTNB, PRH1-PRR4, RTKN, ENSG00000260223, ANKRD17, DUSP8, PIP4K2B,
P4HB, PCYOX1L, TMEM187, PITX1, ENSG00000249786, TRIM40, EIF5, SLC38A10, FBXL6, THUMPD2, USP5, STXBP5, ERG28, ENSG00000279527, GDF5, ISX, ZBTB4, ARMC2, MRPS23, RABIF, ILF3, PVT1, WBP1, LINC02048, RNVU1-27,
ANK2, SASS6, MOV10L1, SNORD65, ENSG00000264545, TMEM60, COG8, ENSG00000272896, PPM1B, NBR2, EMP3, DNAJB11, TBC1D25, ENSG00000242970, AC254629.1, PRH1, ENSG00000258285, GPS2, MTCH1, SMARCD1, SHKBP1, TOB1-AS1, KCTD9, PRPF6, IMPDH2,
ENSG00000276535, TAX1BP1, RPL10A, MRPL28, LARP4B, LOC105372705, SNHG31, COL18A1, TEN1, USH1G, RNU6ATAC38P, HSPA14, CFH, TP53I3, SIRT1, HCG27, ZXDC, KANK2, COPB1, NOXO1, LRRC1, CLDN5, KCNH2, ASPHD1, TMEM179B,
ENSG00000251516, SYPL1, S100A16, MRPL51, WAPL, TARID, GAS2L1, RAB40B, ACBD3, KPNA6, LOC105371200, TPST1, ZBP1, FGFR3, IDI1, CA5BP1, DHX30, POLR2B, EIF4E1B, REEP5, ZNF697, ENSG00000252550, OGFOD1, AL031274.1, EXOC3,
LINC01555, SLMAP, MAPK8IP3, CLDN6, ENSG00000225138, VSTM2L, ENSG00000278382, DCAF13, ZNF76, ENSG00000263212, ZMYND11, AC008438.2, KCTD10, AL139384.2, PARP16, HDAC11-AS1, ATP9A, H4C2, RGS12, MRPL39, MRGBP, PTGES3L-AARSD1, ADAM11, AC092944.1, GLDN,
LINC02961, LYSMD1, LOC100507250, CENPA, TMEM39B, AC128687.2, COPS8, GPN3, EIF3A, GRIN2A, ZSWIM9, CLIC4, UBA1, ENSG00000203546, LCN8, MRPS18B, ZCRB1, SLC12A9, CRY1, MYOM3, PGAP1, CHMP6, COPS7A, HR, RAB10,
PHAF1, UQCR11, TBC1D13, AP006333.2, TMEM252, GPC2, SNORD49A, MYEF2, NFYA, LINC00680, BMF, GALNT10, MIR1238, LINC01816, GLS2, MIDEAS, EHBP1L1, STK24, LINC00656, ZNF565, ENSG00000227141, ZNF467, THPO, AC135166.1, SURF1,
CPLX2, HAS3, GOT1, RNA5SP113, RPL7AP3, SMAGP, FAM199X, TM9SF2, NR1I2, POLR3E, ENSG00000227706, THBS4-AS1, FAM229B, IRGQ, PIGO-AS1, PXDC1, CPNE3, AC114956.1, SMARCA4, IFIH1, RRP1B, DCN, SLC6A12, RPS27P22, CAD,
CCDC192, CRIPT, MAMDC4, CTNNB1, ANKRD54, AC069234.5, COPZ2, ZC3H10, MIR4766, TRIP6, ACSS3, PRRG4, SUPT20H, FOXS1, MIR4311, ZFAND2A-DT, UBE2Q2P2, RIC8A, ENSG00000255508, SLC52A3, RPL21P2, DAP3, RNU7-70P, SNAP29, SUSD4,
OSTM1, PDK4, FOSL2-AS1, CDC14B, UNK, USP32, ENSG00000231758, USP34-DT, ENSG00000235944, ORC2, RNU7-103P, JOSD2, HSP90B1, ANKS1B, AC027031.2, RANBP6, TTC12, RBCK1, SCRT1, B4GALT4, CCNYL1, LACTBL1, SLC39A3, DRC5, FAM110B,
AP2A1, RHOF, TFEB, GPER1, GAL, DIMT1, ZNF384, MAPK1IP1L, PAIP1, CACNA2D2, C1orf122, SLC3A1, GMNN, ENSG00000233695, AC024267.6, ENSG00000224647, LINC01730, MTERF2, GJE1, LINC02028, GNPDA2, NCLN, ACADM, ISYNA1P1, RPS3AP46,
MVD, OAZ3, GMIP, MARCHF6, SELENOW, DTWD1, TUSC7, RANGAP1, CPEB2-DT, ENSG00000251550, MTURN, SLC35A5, WWC2-AS1, MIR5584, ZDHHC17, CALB1, ENSG00000186854, AC007656.2, ACTR10, MFSD12, INO80C, TEC, SND1, NDUFB9, MACROH2A1,
ECD, ATP6V1H, ZNF311, ENSG00000260899, NCAPD2, SLC18A1, METTL6, KLHL7, ANO7, WDR64, ENSG00000226022, SPINT2, EXO5, NUP50, GLRX5, TEKT3, MIR7-3HG, FBXL22, LENEP, PIK3AP1, MAP2, DUSP6, TBCA, AC025539.1, ADAMTS15,
RTN4RL1, MIR596, ENSG00000280139, ITSN1, ENSG00000248979, DIS3L2, RN7SKP98, TSC1, LDLRAD3, POLR2F, ENSG00000233117, COX4I1, ARL4D, HAUS5-DT, CNIH2, CRYGEP, CDC50A, DZIP1, TEP1, SNCG, PMF1-BGLAP, RGMB-AS1, ENSG00000197943, OR7E90P, ZC3H12A,
ACTL6A, EPM2A, AC009318.2, SNORD70, DUSP1, AC055717.2, ACAD11, ENSG00000268107, ADAT2, PSMA1, SALL4, TRIM29, SUGP1, HECA, PLCXD2, KIR3DP1, MAN2A2, URB1, ZKSCAN2-DT, ENSG00000270666, IMP4, PRKG1, ACVR1B, NCOA3, MCOLN1,
HIKESHI, ZNF787, PITPNM2, RNU6-400P, ATP2C1, TUBAP10, PBK, PACRGL, ENSG00000105793, NUP205, LINC02739, ENSG00000257465, ATF7-NPFF, ENSG00000272679, RIBC1, COG6, ZNF396, USP35, B9D1, MISP3, RNF150, STUM, MGAT1, AL359182.1, FGF18,
AC002456.1, TRMT13, CHRNA7, AL512408.1, COX17, PALM3, HMGN3, ENSG00000260735, BPNT2, TMEM263, ERAP2, AL365356.1, PYGO2, MT-TE, RAB8A, FAM50B, HOOK2, TOP3B, TBCCD1, STARD4-AS1, CRY2, VEGFC, MAPK8IP2, CLCN7, LLPH,
NOP10, OTULINL, AL450469.1, MACROD2, HMGA1, SEMA4F, ZNF641, NRBP1, AC009522.1, SAP30-DT, ATF1, LOC124904809, TMED5, INSYN2B, CCDC9, ADAT1, DLX3, PHF20L1, TIMM10B, KIAA1549, ULBP1, IGKV6D-41, ENSG00000214110, TMEM65, DCLRE1B,
ITGB8, INTS3, MT-TW, BBS1, CLIC3, CCRL2, INO80B-WBP1, MYO15B, STAG3L5P, ENSG00000280107, DAXX, PRSS3P3, ENSG00000259685, MEST, LINC00941, YTHDF1, ENSG00000283332, GGA2, NKILA, LOC105371773, DNMT1, SNX12, ENSG00000221990, POLL, ZNF491,
AL392086.1, PSMD13, ACTB, AC073957.1, SNX30-DT, SRBD1, AC022916.1, CCNG2, WDR27, TMEM147-AS1, MDH1B, ENSG00000264340, TUBB3P1, ZBTB11-AS1, ZNF114, RPL7P38, AC048341.2, POGZ, KBTBD2, GUSB, DDX3X, EIF3H, MTOR, FAHD1, THUMPD3-AS1,
BAIAP2L2, MIR7975, ELP2, SERPINH1, PRDM11, ENSG00000257823, ENSG00000253195, SLC45A2, ENSG00000261575, AL365295.1, LTAP1, ENSG00000237054, GET4, RRP1, SNORD1C, PTPN9, ABCA15P, ZNF394, LOC124906348, ZNF446, POLR2J3-UPK3BL2, ZCWPW2, PTH, PGCKA1, DDX11L2,
CRYBB2P1, KLHL27, ENSG00000250222, RNPEPL1, ZRANB2-DT, LRRC75A, ENSG00000236352, EMG1-1, SGSH, ZNF616, FERMT1, LINC02653, TAS1R2, CDKN1B, TRIM7, ATP8A2, NUP98, RNU5E-1, WDR97, AL121757.2, NIBAN3, NEAT1, RUVBL1, ENSG00000226352, AIF1L,
HLA-H, PSME2P4, PNRC1, USP46, ARID3B, STK17B, ENSG00000279670, MGMT, ST13, ZNF486, LINC02288, LINC01098, ENSG00000266079, ELF1, ARHGAP27, HOXD11, LINC01630, LINC02611, LOC124901506, AC009061.1, USP47, ENSG00000255992, USP7, ZNF329, TBC1D22B,
CORO1A, AL031665.2, ATP1A1-AS1, ATAD5, MTMR9LP, ENSG00000269054, DPP7, ZNF614, VPS51, CDCA5, IVD, ENSG00000231304, LMNTD1, ANKRD55-AS1, LOC646012, ATP6V0E2-AS1, TADA2B, UBE2WP1, PQBP1, STAT6, ENSG00000257345, ENSG00000227887, ATP6V1C2, PGAP2, MIR6070,
SS18L1, STX16-NPEPL1, SLC35E4, LRRC40, MIR635, ENSG00000241767, ZNF23, ZBTB3, DVL2, KSR1, RNU6-1216P, SPRED2, RNF141, AC010761.5, NAE1, HMGB1P11, SDCCAG8, OSBPL1A, ENSG00000271099, SDHA, SLC22A7, ZNF181, ATXN3, ENSG00000273106, GSPT1,
SH2B1, CSDE1, RDH10-AS1, ST7-AS1, UAP1, SSU72-AS1, ENSG00000224834, TRIM56, TMEM201, AL445190.1, HCN3, PREB, FHIP2A, MCAT, ZNF543, MANF, KCTD3, ENSG00000280049, CTBS, LOC124905134, FAM133EP, ALG6, NORAD, ENSG00000224418, MED7,
ENSG00000267472, ENSG00000254979, MAP7, ANKRD13C-DT, EFCAB11, ACER2, SLC28A2-AS1, ENSG00000280916, MISP, CD300LD-AS1, CORO2A, C8orf44, ZNF395, CCT5, PLEKHJ1, YWHAG, YIPF2, IGLV3-21, RPS17, PSRC1, ENSG00000264148, AC011455.1, SYNDIG1, CMPK2, SERP1,
RCE1, AL590302.2, PPM1D, CBLL1, KPNA3, CEP126, RAPGEF2, TMEM41B, RIMBP3, ATP6V1E1, TMEM203, VCF2, MAP3K11, ENSG00000278948, BMS1P4, ZNF438, SF3B3, ENSG00000267905, MCPH1, CCNB2P1, WDR74, TMEM196, LOC124900217, PLCL2, RCOR3,
SLC71A1, AC245014.3, KATNA1, CYP51A1-AS1, PTPN21, OBSCN-AS1, YJU2B, FAM135A-AS1, NDUFAF7, ANG, ENSG00000230617, RPL34P29, USP6NL, TRIB2, ZNF845, ANKRD34C-AS1, ZNF17, ZNF419, LOC107984948, SNORD95, ENSG00000244036, RGL2, RNU1-18P, ENSG00000249601, TENT5A,
CISD3, DOCK7, ENSG00000257065, C11orf96, SNORA57, GLB1L, DDX1, TTC17, RNA5SP21, ENSG00000255443, LINC02309, SCART1, PRP4K, SCN1B, OPA1, KRT18P32, CORO2B, ENSG00000253702, ENSG00000282742, ENSG00000282870, VPS13B-DT, CYB5A, DPY19L3, BTBD10, CCL3,
BRF2, WIPI1, DLX2, ENSG00000255094, DBNDD1, TRIM32, SNORA17B, STAB2, ENSG00000232950, AC113361.1, STIP1, LSM11, SLC35A2, BRI3, AC122138.1, PRORSD1P, SCAT2, ULK4, ATP5IF1, OTUD7A, PDS5A, ZBTB26, ZNF260, NDUFC2-KCTD14, C1S,
ADAMTS19, KRTCAP3, GNRHR2, ENSG00000250411, POMT1, ENSG00000258446, MTG1, COPB2-DT, ENSG00000256248, S100A13, AC007848.2, POLR2L, ENSG00000271040, ENSG00000272888, RPL8P5, SPTLC1, SLC22A5, TEAD2, ENSG00000226043, FTCDNL1, PLCD3, SNHG8, EFCAB7, RRP36, RASGEF1B,
FANCD2, PDLIM7, RGS2, AURKA, CDK12, ENSG00000273269, FBXO38, SLC22A23, AC016831.1, EAF1, ANKRD40CL, ARHGAP32, PRECSIT, IFT80, SLC4A2, CPS1, PRAME, ENSG00000268133, AC015912.3, KDM8, FNBP4, FAM76A, RAB5B, KIRREL2, WDR53,
TMEM229B, PPFIA1, MIR6745, CABLES1, SOX5-AS1, AC012640.1, HIVEP2, TXNDC17, C1QL4, ORC3, AC092746.1, TMEM68, MRPL17, RNU6-1045P, ITGAX, SF3A3, GDI2, CLVS1, LINC02980, MXD4, RNU2-17P, ENSG00000230338, ENSG00000270673, LAMTOR3, AP001363.2,
ASTE1, IGLV6-57, ZNF239, ENSG00000224321, MIR4515, LINC02232, LSM5, GNB1, LAIR2, FAM241B, LOC105371789, CNPY2, ENSG00000234871, MIR548D1, H3C9P, YTHDF3, RNU6-702P, AC009269.4, NAB2, ASPM, PCYT2, ENSG00000280544, AC009812.1, ENSG00000243853, HIST1H3B,
LOC124900916, AC068790.2, CCDC88B, PSD3, ENSG00000228393, UCP2, ENSG00000226853, RTN4R, SIGLECL1, METTL4, PRR4, LYL1, RELL2, ISCU, TTC21B, ENSG00000269038, TAGAP-AS1, ATP6V1G2, TMEM41A, CHMP4A, AMY2B, BACC1, ZNF248, PSMF1, OPN4,
PIP4K2C, RNVU1-21, ENSG00000274430, MRPS9, NOSIP, MIS18A, ENSG00000244513, RPL7AP74, ENSG00000271202, BCAS1, H2AZP7, LZIC, ENSG00000225969, B4GALNT1, RASGRP4, PTP4A1, AL662844.4, ATP11C, RUNDC3B, HECTD3, VIPR1, QPCTL, AC005972.1, SLC27A5, PDE11A,
SAV1, LOC105375976, TMEM70, ST6GAL1, SERPINB1, AAGAB, RCC1L, ENSG00000244668, MPC2, MTND6P7, ENSG00000278113, MIR373, TGFB2, MT-TP, RHOQ, ASTN2, PPP4R1, CYP1B1, CKMT2-AS1, BMS1P4-AGAP5, TMEM9B, BZW2, PPP2CB, AC068205.2, MIR7852,
UQCC6, GFM2, AC126175.2, HECW2, LINC00668, AC092634.4, ANXA2R-AS1, PHF23, MTCO1P38, AC139530.1, CWF19L1, AL034374.1, SPAG9, EYA2, ENSG00000256108, C17orf67, MYADM, TAS2R40, MIR5007, CCNDBP1, MIR2113HG, SP110, MFSD1, TNMD, CCAR1,
TOB1, ENSG00000223797, VCF1, ENSG00000269533, SMCO4, WDR35-DT, FRG2IP, THAP7, GNPNAT1, DNAJB9, GGH, LOC388282, ZFC3H1, SYN3, P4HA3-AS1, TRIM23, CLTC, ENSG00000124224, AC098479.1, ENSG00000261278, HEATR6, EGR3, ZNF581, DENND4A, MYBBP1A,
CCAR2, ATF3, ANXA2R, CNTRL, RNF32, ENSG00000256377, GULP1, OMA1, ERMARD, TM2D1, FAM3B, RN7SKP225, NDUFAF1, ENSG00000263963, ENSG00000273257, FBXW11, INTS11, STK25, LOC100422382, KDM2A, AC009652.1, BRICD5, ENSG00000226702, AC013394.1, ZNF605,
RAET1G, OGA, RLF, ZNF33A, AC020978.4, CEP120, PDZK1, CHMP1B, SLC61A1, UBALD1, RHBG, AC011495.3, TNKS, FKBP4, MAT2B, ANKRD11, RTF2, RPSA, PIAS4, ENSG00000231188, SLC16A1, WT1-AS, ITM2B, SLC51A, ENSG00000228492
